retinitis pigmentosa 51
Homo sapiens, Alliance of Genome Resources disease annotations

A retinitis pigmentosa that has material basis in mutation in the TTC8 gene on chromosome 14q31.

Identifier: DOID:0110398
Synonyms: RP51
Parent terms: is a retinitis pigmentosa
Evidence codes: IAGP association of genotype and phenotype

Associated genes (1):
- TTC8 (tetratricopeptide repeat domain 8): implicated, IAGP
